glycerophospholipid metabolic process
Homo sapiens, Harmonizome dataset GO Biological Process Annotations 2023

The chemical reactions and pathways involving glycerophospholipids, any derivative of glycerophosphate that contains at least one O-acyl, O-alkyl, or O-alkenyl group attached to the glycerol residue. (Gene Ontology, GO_0006650)

Link: http://amigo.geneontology.org/amigo/term/GO_0006650
Set type: biological process
Association: gene-biological process associations from curated gene annotations
Measurement: association by literature curation

Genes (63):
PLA2G3 PLA2G4B ABHD6 PIGL PIGN GDPD3 PIGB CSF1R GPLD1 PLA1A HDHD5 PLAAT1 PLA2G2A PLA2G7 PLA2G4A PIGA SMPD4 PIGW PLA2G4C PLA2G10 PLCB3 PIGV FAR1 SERINC5 PAFAH1B1
PLA2G4E PIGG CLN3 PLA2G15 PDGFRB ABHD12 PLCD1 PNPLA3 ACP6 CETP PLCB2 GDE1 PLCG1 PLA2G1B PIGZ SERINC1 GDPD1 GPCPD1 PON1 ENPP6 PNPLA6 ABCA3 DGKH APOA1 PLA2G6
PLCB1 PLA2G4F PGPEP1 PIP5K1A APOA4 PRDX6 ABHD3 PLA2G4D PLA2G2D LCAT PLEK SYNJ1 IP6K3
